glycerophospholipid biosynthetic process
Homo sapiens, Gene Ontology annotations

The chemical reactions and pathways resulting in the formation of glycerophospholipids, any derivative of glycerophosphate that contains at least one O-acyl, O-alkyl, or O-alkenyl group attached to the glycerol residue.

Identifier: GO:0046474
Synonyms: glycerophospholipid anabolism; glycerophospholipid biosynthesis; glycerophospholipid formation; glycerophospholipid synthesis; phosphoglyceride biosynthesis; phosphoglyceride biosynthetic process
Parent terms: is a glycerophospholipid metabolic process; is a phospholipid biosynthetic process; is a glycerolipid biosynthetic process
Child terms with annotated genes: GPI anchor biosynthetic process (31); phosphatidylethanolamine biosynthetic process (9); phosphatidic acid biosynthetic process (32); phosphatidylglycerol biosynthetic process (6); phosphatidylcholine biosynthetic process (24); phosphatidylserine biosynthetic process (3); phosphatidylinositol biosynthetic process (51); platelet activating factor biosynthetic process (4); CDP-diacylglycerol biosynthetic process (13); phosphatidylinositol phosphate biosynthetic process (55)
Aspect: biological process
Evidence codes: IBA biological aspect of ancestor; IDA direct assay; IEA electronic annotation; IMP mutant phenotype; TAS traceable author statement

Genes annotated directly (6):
- FAR1 (fatty acyl-CoA reductase 1): involved in, IDA PMID:20071337
- DGKE (diacylglycerol kinase epsilon): involved in, IEA
- CRLS1 (cardiolipin synthase 1): involved in, IEA
- SELENOI (selenoprotein I): involved in, IEA
- HDHD5 (haloacid dehalogenase like hydrolase domain containing 5): involved in, IBA
- CLN3 (CLN3 lysosomal/endosomal transmembrane protein, battenin): involved in, IMP PMID:17482562

Genes annotated directly: involved in, TAS (4):
- CPNE1 (copine 1)
- CPNE3 (copine 3)
- CPNE6 (copine 6)
- CPNE7 (copine 7)

Further genes annotated to more specific terms (186):
PLEKHA3 ATG14 PIGG LPCAT1 PIGS PIK3C2A HYCC1 GPAA1 MTMR3 ITPKA CWH43 PLA2G4A PGAP3 AGPAT2 DGKZ IP6K1 PTPMT1 GPAT3 MTMR12 PIKFYVE CDS1 PIGU PGAP2 CEPT1 PIGW
PLSCR1 PIGZ INPPL1 PIGQ PLD2 PIGX STARD7 PCYT1A ACP6 PI4K2B PGAP4 MBOAT7 INPP5K PIK3R4 BECN1 PTEN OCRL PIK3C2B APOA2 PIGY DGKI PI4KB INPP4B PIK3CA DGKQ
PIP5K1A DGKK PIGF DGKH TPTE2 SMG1 TAMM41 TTC7A IMPA2 PLEKHA8 HYCC2 RUFY1 INPP5F MTMR4 GPAT2 DGKD PIK3R1 SLC44A3 LCLAT1 PIGV PLCG2 PIGL PIGC INPP4A PIGO
PIP4K2A PIGH ATM ARV1 EFR3B INPP5J MTMR9 PCYT1B TTC7B PLA2G4C CDS2 CHAT PIGB APOA1 PNPLA3 VAC14 CHKB MFSD2A UVRAG INPP5E EFR3A DPM2 GPAM PCYT2 PTDSS1
PIGN ETNK1 ETNK2 PLD1 AGPAT5 PIK3CG PIP5K1B PTDSS2 LIPH ABHD4 DGKG LPCAT3 PCTP ITPKC PITPNM1 LPCAT4 SLC44A2 PIPSL PLEKHA4 PI4K2A ABHD8 CHPT1 SLC44A5 MTM1 MTMR7
PEMT SBF1 SYNJ1 PIGT PIP5K1C MPPE1 AGPAT3 BMX IP6K2 PITPNM3 PITPNM2 PLEKHA1 PIGP PISD MTMR14 PIP4K2C CHKA ABHD3 SLC44A4 GNPAT IP6K3 TMEM150A PIK3C3 MTMR1 AGPAT4
PGS1 PTPRQ ALOX15 PITPNC1 GPAT4 PIP4K2B LIPI CDIPT LCAT MTMR2 PIK3C2G SLC30A5 PIGK DGKA AGPAT1 LPCAT2 PI4KAP2 PIK3R3 PI4KA FIG4 DGKB INPP5D ITPKB PIK3CB SLC44A1
MTMR6 PIGM STARD10 PIK3CD ABHD5 IMPA1 PIP5KL1 SYNJ2 PIGA DPM1 SACM1L
